# IRF2 (interferon regulatory factor 2)

Organism: Homo sapiens
Source: ChEA3 tissue library, osteoblast
Content: genes co-expressed with the factor in samples of this tissue

Co-expressed genes (300):
STAT5A, ACSL5, RETREG3, EIF4B, FRAT1, HLA-E, SPIDR, RNF213, PELI3, TESK2, YPEL4, PLEKHM2, VSIG10, SLC7A5P2, EEPD1, CLDN23, DHRS3, GBP2, TCF20, AMBRA1, RELL1, RETREG2, TMT1A, IL6ST, STK11,
C19orf67, PTPRS, H2BC6, RAP2B, RP11-686G8.1, GUCD1, SCAP, TPST1, PARP14, RHOBTB3, ABCA6, CYP27A1, GUSBP4, AC010240.2, CASTOR2, TGFBR3, ITGB8, DPYD, TCF4, PDXK, NINL, RAF1P1, ALDH6A1, IL10RB, STAT3,
KCNJ2, EVC2, EEF2, KPNA6, TNRC6B, PDGFRA, SMCR8, C4BPAP2, PHKG1, UNC93B1, CYP2T1P, MTRNR2L3, FBXO32, GABPB1, MITF, BCL2L11, SBNO2, RP11-680G24.4, PDCD7, AMFR, HIP1R, SOCS3, GLUL, C14orf93, SAMD11P1,
PARD3, RP11-449H3.3, JADE2, TXLNA, IL6R, PSMD10P3, TMCO4, C2orf68, RP11-458D21.5, MARCHF8, CTDP1, H2BC21, AUH, FUT8, AOX1, FAM20A, ARAP1, KLHL22, MVP, DGLUCY, SLC35F6, AP5B1, RP11-154D3.1, DENND2B, IFI30,
BANP, DAPK2, DVL2, NR1H3, ZNF792, ZNF79, ZC3H10, INSR, STEAP2, H2AC7, RBBP4P1, GJD3, LAMA4, DIAPH2, ZNRF2, DTX3L, FBXL14, CEP295NL, ZSWIM1, ATG2A, EEF1A1P3, USP19, EML2, UBA7, SLC43A1,
RP11-28O3.1, NOA1, NFKBIA, PTPRQ, MOCS3, RBM15, RPL3P6, NUTM2B, KLHL24, H4C8, MTSS1, BRF1, IER5L, RP11-467J12.3, GSR, KLF15, COQ8A, CTC1, IRF9, TRIM17, WDR86, KIZ, DRAM1, H2BC4, TIGD2,
SLC2A3P2, TYSND1, APOL6, C1RL, RP11-687F6.4, PPL, EPHX2, RPL7P52, RIN2, CHD6, SPATA12, ZNFX1, NFKB1, FMO3, STAT2, IRF2BP1, COLEC12, ABCA1, CDHR3, ZNF746, HBP1, SPATA13, RLIMP1, WASHC2A, WDR81,
CSNK1G2P1, DDX18P5, IFT140, DYRK1B, RPS3AP44, NDUFAF4P4, ARHGEF3, DHTKD1, BTN3A1, SOX5, ADCY3, PELI2, ACSS3, IL7, SOD2, ABCA9, SLC16A5, CTD-2146O16.1, RP11-193I22.2, EVA1C, PIK3R1, RP11-296A18.5, HSP90AB4P, MDM2, PCDH18,
FNIP1, TTC39C, VPS51, MAP3K12, TFAP4, MTRNR2L1, IGSF10, FRG1HP, NUMA1, ADH5, RPL7P11, IL1R1, RP11-1415C14.4, CREBRF, ZDHHC4P1, PDE4B, SOX13, ZFP91-CNTF, TAS1R3, IRF2BP2, ZNF8, EVI2A, HDAC5, RP11-74D7.1, MTRNR2L8,
MEIS3P1, AC011295.1, OBSL1, MAVS, LSS, PCCA, SHOX, DUSP10, PLEKHA5, OMG, H2AC6, SLC35E2A, RP11-16E23.4, ACSS2, MTRNR2L13, TBC1D16, RP11-235E17.2, CROCCP2, WASHC2C, USP54, RP11-713H12.2, NFIA, XPC, CNP, RP11-201O14.1,
HOXA10, ZFYVE1, EIF2AK2, ARID3A, RP1-34B20.21, STK17B, TWIST1, TBC1D8, SLC12A7, CDS2, H2AC15, CH25H, CCNJP2, STON2, SMARCC2, EVI2B, RP11-3K24.3, RP11-572F4.1, SCN2A, ARHGEF28, RP11-307N16.6, FZD5, RP11-71C5.2, RTEL1P1, EIF4EBP2,
MTRNR2L6, EHMT2, STX17, RNASET2, CTD-2381F24.1, NFATC4, ALDH3B1, ADAM3A, MORN1, C1QTNF1, ASB13, PLD1, CDKL4, ACTR3C, KAT7, FOXO3, AKR1C2, SLC27A1, AKR1C3, MTCO1P19, RAB37, RP11-2J18.1, ZC3H12A, KRT18P31, MRPL37P1
